# Prolonged Estrus MP:0009017

Organism: Mus musculus
Source: Enrichr library MGI Mammalian Phenotype Level 4 2024
Set type: genes associated with a phenotype
Resource: http://www.informatics.jax.org/

Genes (15):
- Abhd2 (abhydrolase domain containing 2)
- Cdkn1b (cyclin dependent kinase inhibitor 1B)
- Clock (clock circadian regulator)
- Ddx20 (DEAD box helicase 20)
- Eef2k (eukaryotic elongation factor-2 kinase)
- Gabbr1 (gamma-aminobutyric acid type B receptor subunit 1)
- Gclm (glutamate-cysteine ligase, modifier subunit)
- Gnrhr (gonadotropin releasing hormone receptor)
- Lep (leptin)
- Prl (prolactin)
- Rora (RAR-related orphan receptor alpha)
- Six6 (sine oculis-related homeobox 6)
- Sry (sex determining region of Chr Y)
- Taf4b (TATA-box binding protein associated factor 4b)
- Tnf (tumor necrosis factor)
